# KLF12 (KLF transcription factor 12)

Organism: Homo sapiens
Source: ChEA3, Enrichr query co-occurrence library
Content: the 300 genes that most often appear with the factor in gene lists submitted for enrichment analysis

Co-occurring genes (298):
NCOA3, RORA, EGR1, DLEC1, PXDN, LRIG1, NFIB, NFIA, TCF7L2, ARID5B, PIK3R1, BACH2, ZBTB20, BHLHE40, MEF2C, ZFHX3, DPYSL2, ATXN1, UTRN, FOXP1, HHAT, KCNMA1, ABCA1, NAV2, PRKCA,
DDR2, ETS1, NR3C1, SERPINB8, LPP, SETBP1, FOXN3, PSD3, LIFR, PTP4A3, TOX, AKT3, PBX1, SESN3, CCND2, PIGU, PDE4D, AURKB, PCDH9, IGF1R, CDK6, AFF3, HDAC9, NRP1, FOS,
SLC8A1, EBF1, ALCAM, EPHA4, CTDSP2, IRS1, ANK3, SOX4, PDPK1, CDH2, MSI2, TRPS1, KLF9, LEF1, DUSP6, ZEB1, BCL11B, ITM2C, LCOR, ROBO1, NEDD4L, RUNX1, TRIB2, CELF2, EFNA5,
TGFBR2, ZEB2, FYN, MEIS2, ARL4C, CHD6, MAP1B, CDK14, HIPK2, LMO7, NBEA, TNS3, FOXO3, TEAD1, DST, HOOK2, ETV1, NR2F2, SORL1, DACH1, VCAN, ABLIM1, PLPP3, BCL2, SYNE1,
KLF6, RUNX1T1, MAF, FZD9, NR3C2, HIVEP2, ZMIZ1, BCL11A, JUN, AUTS2, MAFB, HECA, XYLT1, DPYSL3, THBS1, PLPPR3, ADGRL2, SOX5, SH3PXD2A, CADM1, SATB1, KLF7, RALGPS2, PTPRD, DOCK9,
BMPR2, DOCK4, LPAR1, KLF4, ARHGAP24, TRAF3, NEGR1, MMP16, IRS2, CADPS2, EFNB2, ZFP36L1, PTPRG, THRB, NAV1, NR4A2, PTPRK, SGK1, CAMK1D, EGFR, AHNAK, TNIK, CELSR1, NRIP1, SMARCA2,
SMIM29, FOXO1, DPYD, RBMS3, PCDH7, SOX6, BCL6, NELL2, PLCB1, PDGFC, ITGA6, GPC6, PLCB4, PAG1, MTSS1, CD44, PRKCSH, EPAS1, NREP, FANCA, SMAD3, TCF12, PLXNA2, JAG1, JARID2,
TNS1, CHD9, ARRDC3, PDE4DIP, SLC7A11, NTRK2, TIAM1, MRTFA, HOOK1, SLIT2, IL6ST, GLIS3, TGFBR3, DUSP12, KIF1B, PLXNC1, TRIO, PDE4B, INPP4B, CDH11, FN1, MARCKS, ROBO2, PRICKLE1, FLRT2,
CBLB, ITPR2, PCDHB16, ENC1, PTPRM, GNG2, KALRN, ENAH, IGFBP5, ATP2B4, KIAA1217, SLC16A7, CDKN1A, TLE4, SEMA6D, FAT4, KCTD12, FOSL2, MEIS1, SOX9, SPRY2, NFAT5, PTCH1, PITPNC1, SULF2,
CHD7, ARID1B, ARHGAP26, MYO5A, FRMD4A, DCLK1, ITPR1, CRIM1, PLXDC2, ANK1, SOX11, RGS2, CAMK2D, ITGB8, CNKSR3, MBNL1, SASH1, KITLG, NT5E, DDIT4, NIBAN1, CREB5, PITRM1, LGALS12, ST3GAL1,
ATP1B1, CACNA2D1, SEMA3A, PALLD, GAS7, S1PR1, TANC2, TBC1D4, IKZF2, GLI2, METAP2, FLNB, UST, DYRK2, CDC42EP3, DOCK10, CPEB4, PRKCE, ETV5, LIMCH1, FGFR1, NCAM1, PRNP, FBN1, CCN2,
TRIM2, SLC4A4, ID2, MBNL2, HEG1, TNRC6B, BASP1, ADGRL3, CXCL12, TENM4, SORBS2, VSIG2, DUSP4, NAV3, BNC2, CITED2, GRB10, RFX3, ANTXR2, AKAP12, PRKG1, SEMA5A, SLC38A1
